Organism: Homo sapiens
Source: miEAA, miRWalk GO mature

microRNAs (2):
- hsa-miR-21-5p
- hsa-miR-192-5p

microRNA set: GO0008467 heparan sulfate glucosamine 3 sulfotransferase 1 activity
